negative regulation of catecholamine secretion (GO:0033604)
Rattus norvegicus, miEAA, GO Annotations indirect mature

microRNAs (3):
- rno-miR-292-5p
- rno-miR-30a-5p
- rno-miR-30e-5p
